# disinhibition

Organism: Homo sapiens
Source: Harmonizome dataset HPO Gene-Disease Associations
Set type: phenotype
Association: gene-phenotype associations by mapping disease genes to disease phenotypes
Measurement: association by data aggregation

A lack of restraint manifested in several ways, including disregard for social conventions, impulsivity, and poor risk assessment. (Human Phenotype Ontology, HP_0000734)

Genes (11):
- GRN (granulin precursor)
- MAPT (microtubule associated protein tau)
- FTL (ferritin light chain)
- VPS13A (vacuolar protein sorting 13 homolog A)
- FMR1 (fragile X messenger ribonucleoprotein 1)
- PSEN1 (presenilin 1)
- TREM2 (triggering receptor expressed on myeloid cells 2)
- TYROBP (transmembrane immune signaling adaptor TYROBP)
- TARDBP (TAR DNA binding protein)
- SPAST (spastin)
- CHMP2B (charged multivesicular body protein 2B)

Link: http://compbio.charite.de/hpoweb/showterm?id=HP:0000734
